GO term: negative regulation of VCP-NPL4-UFD1 AAA ATPase complex assembly
Species: Drosophila melanogaster
Database: Gene Ontology annotations
Description: Any process that stops, prevents or reduces the frequency, rate or extent of VCP-NPL4-UFD1 AAA ATPase complex assembly.
Identifier: GO:1904240
Synonyms: down regulation of p97-Ufd1-Npl4 complex assembly; down regulation of p97-Ufd1-Npl4 complex formation; down regulation of VCP-NPL4-UFD1 AAA ATPase complex assembly; down regulation of VCP-NPL4-UFD1 AAA ATPase complex formation; down-regulation of p97-Ufd1-Npl4 complex assembly; down-regulation of p97-Ufd1-Npl4 complex formation
Parent terms: is a negative regulation of protein-containing complex assembly; is a regulation of VCP-NPL4-UFD1 AAA ATPase complex assembly
Regulates: negatively regulates VCP-NPL4-UFD1 AAA ATPase complex assembly
Aspect: biological process
Evidence codes: IBA biological aspect of ancestor

Genes annotated directly (1):
- Svip (small VCP interacting protein): involved in, IBA
